Cell type: Macrophage, Endometrium, Endometrial Cancer
Species: Homo sapiens
Database: CellMarker 2.0
Cell Ontology: CL:0000235
Papers: Single-cell transcriptomic analysis of endometriosis provides insights into fibroblast fates and immune cell heterogeneity. Cell & bioscience 2021 (PMID 34233737)
Tissue: Endometrium
Condition: Endometrial Cancer

Marker genes (3):
- CD68 (CD68 molecule): experiment (PMID 34233737)
- MS4A4A (membrane spanning 4-domains A4A): experiment (PMID 34233737)
- MS4A7 (membrane spanning 4-domains A7): experiment (PMID 34233737)
